PMC7706729-supp Gr.265298.120 Supplemental Data S1-JUM Differential AS Analysis Results Comparing C9high And Normal Controls IR.xlsx-IR Events Qvalue 0 1 Dpsi 10 s-Gene INSR
Homo sapiens, Enrichr library Rummagene kinases

Study: PMC7706729
Set type: gene sets mined from supplementary tables of open-access papers
Resource: https://rummagene.com/

Genes (1981):
ATXN2L, MYO18A, NSMCE4A, RRBP1, UCHL5, TTYH3, APH1A, PSME1, TTC32, RASA1, SNAPC5, RASGEF1C, ARFGAP2, KHK, UBA3, TARS1, KLC2, DOP1A, SETD4, MAGED2, GGA1, RICTOR, AMPH, ABCC8, HNRNPF,
WDR48, SS18, VPS26C, NDUFB2, ACIN1, TMEM165, RIF1, ACTR1B, RPS6KB1, SETX, CALCOCO2, ARHGEF40, FAHD2B, CC2D1B, LRFN4, MAPK10, CCDC136, HNRNPA2B1, CPNE3, DIP2B, EIF3F, PSMA7, MYO5C, PGAP1, ITGB1BP1,
FBXO11, MAPKAPK5, P3H4, WASHC2A, CENPT, VAMP3, ZNF654, DEDD, DNAJA4, SNX14, RGN, EMC1, MFSD6, TMX2, PITPNM2, MRPS22, JTB, SBF1, DDX1, TMEM243, DYNC1LI2, CNTNAP4, SMG9, POLA1, ATP2B3,
GCN1, TCP1, NSG1, MRPL24, COX11, PLEC, HSPE1, PTOV1, GPKOW, CHD1L, FKBP9, TSC2, ING4, GTF3C2, ORMDL2, ZNF446, MDN1, MAP3K12, GON4L, TMEM59L, NSD3, CDH15, SGSM2, NFE2L2, PHKG1,
GMPR2, DNAJC19, WDFY2, UBAP2L, SHF, DGKG, CDC16, EPB41L4B, TOP3A, SNX13, ABHD14B, POLR3C, SSBP2, GFM1, DBN1, SLC6A6, OPA1, PHB2, SFT2D1, UTP11, RHOT2, HDAC6, TASOR, ACTA2, UBE2B,
NCDN, SUMF2, ZBTB38, MEF2D, RSKR, ATF7, RORC, RABEP1, TMEM120B, NUB1, FAHD2A, SLC7A11, MAP3K4, CDK5RAP2, AP3M2, CSMD1, RNF185, SCRN2, GPRASP2, DCAF15, USP6, UBR3, PSMC4, CDK13, LRP8,
FAT2, CHD8, KLHL32, CTSZ, MKNK2, NUMA1, MTCH2, SLC7A7, TUBGCP6, GGT7, ZNF746, ANKHD1, P4HB, PTPRD, ZNF800, ABCE1, TNPO3, CES4A, MORC3, CEBPZ, MXD1, TREX1, TBC1D1, PRPSAP1, KCNH2,
PHIP, RPS6, PPFIA4, LRRFIP1, PKD1, NDST2, CC2D2A, TMOD3, PIK3C2A, PXK, JAK1, PLXNB2, NRSN2, EIF5AL1, DISP2, DHX57, MBOAT2, ATG13, NMT1, CARS2, XRCC1, MTHFR, GPHRB, PCF11, ANXA6,
ARFGEF3, EIF3D, TIA1, SUDS3, TRA2B, RETREG3, CLTC, MPDU1, ATP6V0B, ROGDI, ZNF687, TTC39B, DHX30, TAF10, LRWD1, ANKH, MIDEAS, CCT4, MED29, IDNK, NT5C, ZBTB17, SCGN, TRMT6, FOXRED1,
KIAA0232, RAB26, DDX17, AP1M1, BBS2, SARNP, FAXDC2, CORO1A, SMTN, ORC2, LIN7B, DHX38, GRK3, MLH1, AP2A1, PIAS2, MPV17, HSPA14, PHF10, MTREX, ZMYM4, FAM133B, FAM168A, NFASC, SLC4A5,
SGCE, PGK1, NACA, MGRN1, PLPP1, PELP1, VPS8, WDR5, MRPL52, RASGRF1, REV1, SPACA6, MICAL3, TTC17, SYNE4, TMEM94, POLR3A, TOM1L2, SGSM3, DENND4C, APRT, ZNF274, CHRAC1, NUP107, MGAT4B,
ACTL6A, HACL1, VPS4B, CHMP2A, PPP2R5B, SYNGR1, NUP58, CXXC1, RRP7A, IQSEC1, MIA3, MTMR14, UBE2D1, CSDC2, CDK4, XPO5, GLCE, PPP2R2A, COG1, TNKS2, DTX1, MZF1, TACC2, JMJD8, PLEKHH1,
WDR13, ZDHHC8, RAB40B, ACY1, PTPRS, PSMD7, GBF1, LXN, SMARCA2, FLCN, PPFIA1, CEP97, SLC25A46, SORBS3, ACP1, DDX55, PDZD7, ALKBH6, OFD1, SLC22A17, PLXNA3, NAXE, KCTD3, SMAP2, LEPROT,
ILKAP, ADGRV1, RASA2, ULBP2, TTLL3, CTDNEP1, PNPLA6, TPM3, GPLD1, GDAP1, MTLN, CXXC5, EEF2K, CYB5D1, NT5C3B, RALBP1, RIPOR1, ACTR1A, SEMA4B, ARMCX3, PSMB10, BAD, HERPUD2, SRGAP2, CCDC82,
JAM2, NDRG4, RAB40AL, SNAP23, EIF2AK1, ABCA5, VSX1, TXNDC16, N4BP2L2, ADD2, MAN2A2, EIF5A, SMARCAD1, ICA1, WDR36, OPHN1, STK25, PUM1, CLASP1, RFC5, AGBL5, NOP56, PWWP2A, EMG1, RUSC1,
ZFAND2B, PWP1, FCHSD2, SRSF12, CYB561D1, FBXO31, PPAT, HMGCS1, OXSM, PRPF4, ZFPL1, PDZD2, FRY, ENO2, MAP3K7, ATG2A, ATL2, NDUFV2, PDCD4, FAM241B, KNDC1, DPF2, FZR1, ATP5F1C, ARFIP2,
EHBP1, PLRG1, HAGHL, UFD1, CARMIL3, UNC80, BSCL2, MED22, PRKCI, SEMA4G, SFSWAP, TLCD1, CNTFR, MICAL2, LZTS3, SUPV3L1, CAMK2G, WDR45, ACHE, INTS11, P4HTM, AHDC1, MRPL9, TSPAN1, HIF1A,
ATP5MC3, ENTPD6, ASAP2, UHRF2, NKTR, HEMK2, SRSF5, COPG1, ARHGDIA, BTBD3, PPP1R2P1, CABLES2, GRIA2, GLCCI1, CLCN2, FAM149B1, DENND6A, GAS2L1, UBR2, ABCF3, ADGRL1, RNF220, ATP6V0E2, DENND4A, ASL,
PLK5, USP2, DAB2IP, RASGEF1B, ESYT3, FIP1L1, TMEM106C, MPHOSPH6, HSF4, CAPN2, HNRNPUL2, ULBP3, PPP2R3C, WDR91, SMARCC2, SNED1, CRY1, SEC13, TTC1, ECHDC2, METTL5, NDUFA7, ANGEL2, TIMM23B, PLCG1,
CD47, WASHC5, TENM1, AKAP10, AGFG2, XPC, CTTN, APEH, YEATS2, RAB40A, FAM131A, RHOT1, COPG2, ATF2, JAML, ERBB3, DNAJB12, ARHGAP1, CRY2, ATP6V1B2, DDX42, COQ4, SRPK1, TMPO, ENSA,
TYRO3, RARS1, PHF20L1, NAE1, RAVER1, ARID2, RUBCN, OGFOD1, SNX10, RHBDD3, SULT4A1, WFS1, DCTN3, DTX4, IL17RC, PSMC3, ST13P4, L3MBTL1, RMC1, NFAT5, MSH6, PELI3, TMF1, COMMD9, NUP160,
ACAP3, TMEM144, NFRKB, MIEF2, CYC1, AP3B2, SLC38A1, IMMT, GMNN, PLEKHM2, TRNAU1AP, SLK, UBP1, PDZK1P1, GPRASP1, ASIC1, PRRT3, NAA35, TMEM70, CLNS1A, ATRX, FERMT2, RAP1GAP, AP1S2, SCAF4,
INPP5E, AVIL, ART3, CLCN6, ATP8B2, EXOSC9, CPT1C, LETM2, NELFCD, MACF1, REX1BD, ZNFX1, MED13L, BAP1, CFAP298, TLE2, TESK2, DEPP1, BCL6, MORC4, RIOK3, PACS2, GRIPAP1, GOLGA2, CDHR3,
ATP6V1A, NPRL2, EEIG1, GPC1, INVS, GMCL1, AS3MT, ATM, ZNF575, ATP2B2, VTI1B, HNRNPDL, XRN1, AHSA1, MMP24, GHDC, B3GALNT2, AGO1, AP3D1, EZH2, WDFY1, THYN1, UBA5, RFXAP, RABGGTB,
ARHGEF17, NONO, PMM1, PRADC1, CROCC, PYGB, PANK3, ALDH3A2, TMEM106B, ADAM15, CDKL2, HYCC2, ERI3, BCLAF1, GYS1, PLA2R1, MAP3K10, AGGF1, EXOC7, KAT7, ARMCX4, NT5C3A, VAMP1, DCUN1D5, VPS29,
RASSF4, PCOLCE, PNCK, IFT88, VPS54, SART3, C2CD5, PLAAT3, OSGEP, HSP90AB1, CHM, KLHDC3, FGFR1, DICER1, UBAP1, WDR70, ZNF638, PIK3C2B, GLG1, TMEM14DP, CNNM3, TBK1, TMEM120A, PHC2, SPRY2,
KMT2C, AMD1, MATN2, SMIM29, SLC35A1, MED23, AASDH, ATP13A2, PLEKHG5, VPS9D1, DOCK9, CIT, SMYD5, AUP1, DAB2, FDPS, YTHDC2, LRRC57, DHX36, ECSIT, RNF40, CDK11B, NOB1, HSPA4L, CRELD1,
ETFDH, ABCB8, BORCS7, EML5, SNRPE, PRAF2, SHMT1, USP34, NR1D1, MRPL4, LPCAT3, PODXL2, RIOK1, ARIH2, TRAK1, NOL7, MMS19, SLC25A16, TRPC4AP, ZC3H7A, MTMR4, STX16, BRSK2, CUL1, FLII,
DENND5A, GRAMD1B, DDX18, CHD7, STARD3, VWA5B2, MDGA1, HMGN1, PLEKHA6, DNAJB2, CHD4, DENND4B, RUSC2, ZIC1, DLST, RELCH, PTGES3, ARF5, CTPS2, AGAP2, SNURF, GIT2, COMMD3-BMI1, PSMD13, PEX5,
TATDN2, CYP2R1, DTX3, ALG3, COPZ1, TTN, EDEM2, ARHGAP44, GSTT1, USP11, DNM1, SEMA6C, RCCD1, BLTP3A, TMEM14C, HNRNPAB, SLC12A2, CASKIN1, UNC13B, ARL6IP6, SRI, QRICH1, ELAVL3, TFAM, UBA2,
SNCA, CPSF4, PSME2, DCLK2, COQ6, RUFY2, NDUFS3, MFN1, JOSD1, ALG13, SEC24C, HBS1L, GLT8D1, TMEM177, ARHGEF10L, ISG20L2, NME9, HPS4, SLC12A6, PPP5C, EIF2A, EMC6, CYB5R1, SMAD4, BABAM1,
ATP2A2, TFDP2, UQCRB, HELZ, ATXN2, RAPGEFL1, SAMD8, SPOP, EPS15L1, P2RX4, AKT2, INSIG2, TMEM63B, NDUFB10, XPO7, DYNC1LI1, DDB1, MKNK1, MED24, ARRB2, SYP, RNF214, UNK, BMI1, SEC14L2,
RRAGB, CLK3, SRSF2, FASTK, CIAO2B, SREK1, MINK1, MYT1L, MYL6B, EXOSC2, CSF1R, ERCC5, LSM5, REEP2, MRPL38, TRAPPC13, ATP2B1, ACSF2, IARS1, B3GALNT1, HAUS4, ZNF24, NAXD, LMBR1L, SEMA6A,
NIPSNAP2, POLL, LCOR, TRIP12, BAHCC1, TRAPPC14, DGKQ, MAU2, MPI, LGR4, PAICS, MXD4, PITPNA, FURIN, TBC1D24, BUB3, SNCB, STOML2, NICN1, BNIP3L, MAGED1, CPNE9, EPN2, DGCR6L, PCM1,
PSMD6, CACNB4, GSTK1, TRAPPC11, QTRT1, GPR146, PTS, PRKCSH, COPB1, ZNF384, PHYKPL, HSPH1, CCNH, ARMC8, LYRM2, RARS2, GNL3, PIGQ, CEMIP2, TCP11L2, DCTN1, TLK1, PHC1, ATG4B, TNK2,
SLC35F5, ZC3H7B, NEK4, OGFRL1, SVEP1, CBX7, EXOSC7, CELSR3, NAGK, SEL1L3, RNF216, PAPOLG, CLK1, SNRNP200, AAK1, UFSP2, PRRT2, LAT2, PISD, CA11, STRCP1, OTUD3, RECQL5, DCP1A, CPAP,
PIH1D1, DNAJC11, PNKP, CCDC66, PCED1A, COMMD4, RANBP3, VIRMA, CFAP36, SMCHD1, KLHDC2, PIK3IP1, DST, NEDD8, SH3GLB2, RBFOX3, TM2D1, DIS3, CDR2L, ECE2, ARID4A, MAPK9, ITGA3, PPIL3, ABCA3,
PTPN1, STRC, DGCR6, RPA1, COPA, ATOSA, CCDC97, WASF1, IFITM10, CA4, CPSF7, NDUFV1, MAP2K6, RBM39, CCAR1, NFATC2IP, IKBKB, COPB2, CCNG2, LIN37, YIPF3, RPP25L, DOCK3, DNAJC7, SLC25A11,
COQ8A, NF1, NEMF, SLC12A5, LAMA5, MARK4, HMG20A, EIF4E, UNC5A, PRPF40A, UBE2I, MYSM1, ATRN, SPRYD3, HERC3, PSIP1, CLSTN1, UBXN6, MED25, ZC3H4, RIMS1, DLAT, SESN1, AP2M1, TTLL4,
HID1, TIPRL, CCT5, CTDSP2, MRPS26, USP45, FAM204A, CHD1, TP53INP1, PCBP2, PIP4P1, DROSHA, MGAT1, EIF4ENIF1, ANAPC5, VPS13C, ZCCHC8, EDRF1, CAND2, ZYX, RNF115, YAF2, SLC35D1, MIER1, GPR137C,
IPO9, BECN1, DAAM1, CCDC61, PSMD11, MSL1, ECPAS, DNAJB14, MAPKBP1, E4F1, MAP7, UNC13A, CAMKK2, ATXN7, GPSM1, PCID2, DAO, RBBP7, SUN2, CAPN3, CHCHD1, AP1B1, CAMTA1, BRD1, MED12,
ZFYVE28, FNDC5, PCYOX1, EFCAB3, PARP2, PM20D2, COTL1, MRPL20, MAP3K3, ADD1, SUGT1, MORF4L1, CELSR2, YARS2, PACS1, TMEM14B, DHX32, DESI1, RELA, SUV39H2, INTS4, ZBTB18, TMEM63A, PPP6R3, TF,
HADHA, ST13P5, HTT, SETD5, IST1, KAT2A, WNK2, PCYT2, ATP2C1, CENPC, CGGBP1, TYW5, STAT2, AFG3L2, DRG2, EMC9, PPP2R5D, ROCK1, TMEM38A, TENT4B, PMPCA, CUEDC2, LRRC41, MTG1, DCAF8,
POLR2I, RRP1, BLTP1, NBR1, FBXO2, VLDLR, MOCS2, NAT14, P2RX7, TIMM23, MAP2K7, SLC6A7, IPO13, METTL23, ATIC, GYG1, ACTL6B, MPLKIP, FASTKD4, RAD50, PAX6, TFDP1, TM6SF1, PPP1R2B, LIG3,
STRN, HEATR3, HSP90AB3P, KCNIP2, ZCCHC2, SLC7A4, ANKMY2, APPL2, ELP2, RBM5, SLC27A1, TOR3A, ERCC3, UPF3A, UBXN2B, TPD52L2, TATDN3, TSC1, COQ9, ATG16L2, NRBP2, INO80E, FAM133A, ACADVL, APC2,
GRIN2C, KANK1, OGG1, MTIF3, OCIAD1, GCC2, RALGDS, UBTF, ATAD5, SNW1, PRKACA, TNPO2, PDIA2, TMED4, UTP23, STK10, TAF1L, TRIM65, RAB14, RALGPS1, ARMCX5-GPRASP2, MPND, SPCS1, TENT2, BBS1,
MBD1, ANKRD27, HINFP, INPP5J, RANBP9, SLC50A1, LLGL1, MAP2K1, PRR14, OGA, TPTEP2-CSNK1E, SDR39U1, PLEKHA8, ST8SIA5, CNTN2, LONRF1, SIAE, ZNF706, KCNA2, SRP72, BAZ2B, TARBP2, FIS1, COG3, DEF8,
DCAF10, NUP54, CENATAC, USP32, CIAO3, CAMSAP1, TUFT1, TOMM6, DELE1, SOS1, EIF4G1, MAP4K3, CDK16, ZDHHC17, FSD1, ASNS, MICALL2, IGF1R, ANKS6, USP16, CCT7, CCT8, JAK2, EFNA1, SYVN1,
BAZ2A, SUN1, HP1BP3, ABCA8, NACAD, UQCRHL, MORF4L2, PCDH1, DMTN, PDAP1, COMT, LRCH1, KBTBD3, ATG2B, GPX3, PRMT1, MGST3, DLD, TFAP2E, PDE7A, MIB2, DAP3, CIRBP, NSL1, ALDOC,
PSMA4, CDC27, LEAP2, ZBED3, LPCAT4, SLC25A23, MRPS16, RAB4A, JMJD4, ZNF770, LRPPRC, LRPAP1, TUBG2, ANKRD52, DBNL, HECTD4, CDK19, COBL, ABCB9, NPL, STXBP1, TSPAN31, FRYL, USP48, KCND3,
ULBP1, TMED1, VPS13B, NNAT, MTMR12, ARHGEF11, MTIF2, PAPOLA, METTL17, ADAM11, SEZ6L2, ZBTB47, COMMD2, LZTFL1, ZNF397, CACNA2D2, RBM3, SIK3, TCEA2, AIFM3, IL16, PTPRN, GPATCH8, ZFYVE19, CUL7,
YWHAQ, HERC1, ST13, UQCRC1, TMEM25, CTDSPL2, SAP30BP, RABGAP1L, TP53I11, COPS3, P4HA2, GNPAT, RAPGEF1, DDX27, STAM2, TMCO6, ZNF318, PSMD3, PHYHIP, MRPS11, SMG7, RPS6KL1, PLPPR2, ST8SIA3, ACAT1,
PFKL, SLC25A12, ACAA1, EXOSC8, CFAP410, MBD4, DUS1L, PGAM1, ZDHHC16, SRSF11, ACADM, TMEM63C, MYL6, MSL3, MPP3, TMEM126B, STX7, ZFPM1, RAC3, RCN2, PRPF38A, MACROH2A1, FBXO3, DNM1L, WSB1,
MAST1, KNSTRN, ERO1B, CLTA, KCNK9, MLXIPL, RPUSD3, SMC5, SYT2, LDLRAP1, SLC30A6, TEX10, DCAF17, RAB24, PITPNM3, STAU1, PTCH2, RSAD1, ZDBF2, MCFD2, CTSA, TIMM44, PLEKHA8P1, PPFIA3, EIF2B5,
EVL, VMA12, ATP5F1D, MPDZ, BBS7, OBSL1, BET1L, WDR59, OXSR1, KCTD17, SLC41A1, ING3, PRRC2C, SKIC3, GTPBP2, TRUB1, ME3, RAB3GAP1, ARRB1, CPNE1, RBM28, PITRM1, SMC3, TMEM234, GFM2,
VPS11, SLC25A32, UXT, CLASRP, UBXN1, HERC2, GID8, ADD3, RNASEH1, CCP110, PCNX3, CSNK1E, VEZF1, KDM5A, GARRE1, ERLEC1, MED14, HDAC3, BEGAIN, SNX21, UQCRH, TRIM33, AKT1, UTP18, AARSD1,
NOP58, RNASEH2C, CARMIL2, EML6, CEBPZOS, FUZ, HGS, WRN, MOSPD3, TXNDC9, PNPLA2, USP22, ANKHD1-EIF4EBP3, POLR1D, SCAF1, SLC2A6, CELF4, ATP6V0A1, TBC1D5, PAN2, ATP6V0D1, INPP4A, TAF9B, SEC31B, PIKFYVE,
FHIP1B, RTEL1, FLNA, STUB1, ASIC3, REXO2, B4GALNT1, SHISA5, SLTM, DHRS7, UBAP1L, INTS10, E2F4, PFKM, CCDC120, KIF22, PRORP, ABCB6, ZNF740, TCF25, ARFGEF1, EZH1, LRSAM1, TESK1, ATP5PF,
CNNM1, GPN3, DMXL2, SKIC8, CCNK, FASN, PTPRG, MLXIP, GRIK5, B4GALNT4, PSME4, NUDC, HMGN2, CRYM, SNRNP40, VAMP4, ZC3H14, HSPA9, DNM2, TSLIG3C, UROD, NCBP1, MTCL3, CLPX, CELF3,
USP24, ST3GAL6, FIBP, SRA1, CAMK1, CES2, ULK3, ANO8, PPP1R2, CNOT1, NRIP2, ZSWIM8, MPHOSPH8, NDUFAF5, MRPS5, TRIM2, PPP1R12A, KLC1, NADK, GMCL2, PMPCB, THUMPD3, PHKG2, KDM3A, SPRTN,
STAT1, PLXNA1, BRD8, PIN4, BTAF1, SCN2A, SLC23A2, SAP30, CAMK2B, GTF3C3, CHORDC1, ARMCX2, HNRNPH1, TSPOAP1, ABI1, PPP3CA, XAB2, FTSJ3, CNTNAP1, RABGAP1, UBB, GOSR2, GPBP1L1, ELMOD3, SRRT,
CCDC134, FXR1, PSMB4, NUDT22, DUSP1, CADPS, RAPH1, NIPBL, PAXIP1, HMGCR, TPMT, NPM1, GEMIN2, INTS6, GSTO1, TRMT1, FBRS, SNAP91, MCRIP2, INPP5F, GLS2, RTF1, AKAP9, ATP5MF, TOE1,
ALKBH7, CNPY2, METTL26, PGAM4, PDE6D, TEX30, DVL2, RPN2, HERPUD1, KLC4, MADD, TTC21B, PCBP3, RBCK1, KRABD3, CKAP5, GANC, DZIP3, TUT4, ATL1, MZT2B, GIT1, NOL11, LUC7L, EIF3CL,
SLC25A3, RRP7BP, MCM3AP, POLR3F, CCNL1, CLYBL, ORC3, PLSCR4, RNF10, ABCA2, TTC19, CPT1B, CUL5, BLZF1, ADH5, HSP90AA4P, GSPT1, PDE5A, SHPRH, ZFC3H1, SLC1A1, ANXA11, KIAA0408, ACO2, TMEM145,
RBMX, RALY, GNB5, GRHPR, MYH7B, DIP2A, TP53BP1, PSMA3, CRYZL1, UQCC2, CDAN1, DPM1, YPEL4, STX17, CGREF1, CADM3, GGCX, AP4B1, MZT2A, RAB37, PTGES3L-AARSD1, DPH7, INTS8, MROH1, SRCAP,
WASHC2C, GPS2, RBM26, CHCHD7, NRBP1, PTK2B, DMTF1, GLOD4, UPF1, ANKRD13D, NCAPH2, CDCA7L, ZMYND8, MAMDC4, SMG1, GINM1, STXBP3, TGOLN2, PLXNB1, CPNE6, OGDHL, RPS6KA4, RWDD1, ECI1, PLEKHA5,
SORL1, STAT3, PRKRA, URM1, SFI1, SLC12A9, DDRGK1, BBIP1, CAMKK1, DGKA, UNC119, TMEM43, SAFB2, PEX19, PDZK1, PTPN23, POLR2C, TCEAL3, RUSF1, NDUFB1, HCFC1, SGSM1, WDR73, SH2B1, KTN1,
POGZ, KANSL3, NRCAM, HNRNPD, KDM1A, EDC4, ANAPC4, TRAP1, NPM2, SMURF1, PFDN5, ZNF451, SYNE1, CKMT2, CCT3, ANKRA2, ARHGAP29, TULP3, CCAR2, CDK17, TPR, TLCD3B, GATM, ACBD4, YAE1,
NKAPD1, PSMC5, LAMB1, TCEAL5, TLE4, DVL3, CAMTA2, XPA, ATG9A, SLC6A17, RANBP3L, UBE2Z, TAOK2, PSMC6, BCL2L2, TPD52, MTX3, METTL25B, ECHS1, POLR2G, SENP7, SGK1, HEXA, PDK2, NR2C1,
SFXN4, EWSR1, CERS5, GARNL3, CDK11A, SLC29A2, CDK5RAP1, G6PC3, MTMR3, DPP7, ANKRD26, GTF3C1, HIBCH, ATXN7L3, SZT2, PIN1, FOCAD, RGS12, SRSF10, PIGS, PHLDB1, RNF20, AKR1A1, LMAN1L, CTPS1,
PCBP4, CRTC1, SLC66A2, ARL8B, AMT, FBXO42, THAP3, DCTPP1, CBL, URGCP, SMPD1, YLPM1, SERGEF, TSLIG1, TCEAL1, SNRPN, TFDP3, CTC1, USP7, FYRD1, RCHY1, CZIB, VPS4A, APEX1, ABHD12,
TYMP, FBXO41, TIRAP, SPCS3, RPS12, SLC39A6, RNF123, TMEM222, NMT2, NCOR2, IFFO2, CDK10, RAB23, PYCR2, TOGARAM1, TMEM14EP, MAK16, TDRKH, USP30, DENND5B, CCNE2, MAP9, EEF1B2, UBR5, RSRP1,
TNS2, ZMIZ2, MAN2C1, ALDH7A1, KDM5B, TAF1, TSG101, BCL9, ZSCAN18, PKN2, NCSTN, NRDC, PDZD4, TEX9, DCTN2, GPR162, ERAP1, CDC25B, FMNL2, REPS2, SNX1, EDF1, RAD52, STARD9, PRDX6,
NEBL, KLHL35, RPS6KA5, SLC7A6, TSPAN17, ANKZF1, TMEM223, ARL2BP, POMGNT1, ABCD4, SLC4A3, LFNG, ANKRD23, SCN8A, SLC25A38, SLC45A1, PAK1, DLGAP3, RPL7L1, PER3, FARP2, GGA2, TFCP2, TUSC3, GEMIN8,
HFM1, YPEL3, ASB16, ATPAF1, ARVCF, EIF3K, CEP290, GPHRA, GALT, DGKD, EMC4, DZIP1, TATDN1, SURF2, ABCG4, SNX17, IFFO1, CACNA1D, HSCB, MBIP, PLEKHO1, FKBP2, CAPS2, STRIP1, TPRA1,
KIZ, PPP1CB, ACP2, STAT5B, ZP2, CEP95, FAM219B, PPP1CC, MTSS2, SMURF2, WNK1, OSGEPL1, PLXNA2, R3HDM2, ZFP28, TNRC6B, HARS2, SAR1A, SAMD4B, RGS11, SURF1, THOP1, MCF2L, KCNAB3, CENPP,
MIOS, AREL1, TMEM150A, PPIL2, NME5, HPRT1, KRT222, MICAL1, TRIM9, RTTN, GLMN, ARAP1, FUS, KLHL18, SF3B2, IFT172, ISCA2, YY1AP1, SPTBN4, LSM14B, USP53, KHDRBS1, CCDC6, TPRKB, GOPC,
EIF2D, MAVS, KIFC2, ASH1L, TMEM214, NAPA, CYP4X1, MTCH1, PHF12, SYTL1, AGT, TBC1D9B, RTKN, NAA15, SLC25A39, ATG16L1, IP6K2, EIF3C, MIGA1, DPH1, SGIP1, ZNF235, SCOC, SRPRA, TRIT1,
ITGB3BP, ELP1, DCXR, RBFA, MYRIP, THRAP3, SFXN3, SIRAL1, PRDX2, RMND1, ARHGAP21, XPO1, C1QBP, TCTA, CCNJL, CLSTN3, GUK1, SLC38A2, TUG1, FAM216A, ASTE1, SETD6, DMAC2L, TMEM132A, TMEM129,
SLC36A4, ADAM9, COG2, CHPT1, HSP90AA1, SIKE1
